Organism: Homo sapiens
Source: LncTarD

Positively regulated targets (2):
- AK022798: Gastric cancer, chemoresistance(-); PMID 25763542
- TUG1 (taurine up-regulated 1): Malignant glioma, transcriptional regulation, self-renewal(+); PMID 27922002

Negatively regulated targets (1):
- LUNAR1 (leukemia-associated non-coding IGF1R activator RNA 1): T-cell acute lymphocytic leukemia, transcriptional regulation, Notch signaling pathway(+);cell growth(+); PMID 25083870

Regulator (lncRNA or gene): NOTCH1 (notch receptor 1)
